GO term: apical plasma membrane urothelial plaque
Species: Canis lupus familiaris
Database: Gene Ontology annotations
Description: A scallop-shaped plaque, also referred to as an asymmetric unit membrane (AUM), found in the apical plasma membrane of urothelial superficial (umbrella) cells which form a a barrier to the passage of water and soluble toxic compounds found in urine. The plaques are thickened regions of membrane composed of uroplakin transmembrane proteins which form a crystalline array.
Identifier: GO:0120001
Synonyms: asymmetric unit membrane
Parent terms: is a plasma membrane; is a plasma membrane region; part of apical plasma membrane
Aspect: cellular component
Evidence codes: IBA biological aspect of ancestor; IEA electronic annotation

Genes annotated directly (2):
- UPK2 (uroplakin 2): is active in, IBA
- UPK1B (uroplakin 1B): is active in, IBA; IEA
